# desmosome assembly

Organism: Bos taurus
Source: Gene Ontology annotations
Aspect: biological process
Evidence codes: IEA electronic annotation; ISS sequence or structural similarity

A cellular process that results in the aggregation, arrangement and bonding together of a set of components to form a desmosome. A desmosome is a patch-like intercellular junction found in vertebrate tissues, consisting of parallel zones of two cell membranes, separated by an space of 25-35 nm, and having dense fibrillar plaques in the subjacent cytoplasm.

Genes annotated directly (5):
- DSG3 (desmoglein 3): involved in, IEA
- PKP1 (plakophilin 1): involved in, ISS
- JUP (junction plakoglobin): involved in, IEA
- PKP3 (plakophilin 3): involved in, ISS; IEA
- CDH1 (cadherin 1): involved in, IEA; ISS

Identifier: GO:0002159
Parent terms: is a desmosome organization; is a cell-cell junction assembly
